Cleft upper lip
Homo sapiens, Enrichr library DisGeNET

Set type: genes associated with a disease
Resource: https://www.disgenet.org

Genes (168):
GRHL3, TP63, AXIN2, SUFU, TFAP2A, SPRY2, RAD54B, DYNC2I2, RPE65, COL8A1, SF3B4, B3GLCT, MTMR3, SHROOM3, TTF2, IFT80, DYNC2H1, ASXL1, LMX1B, FGFR2, SYT14, TGFB3, MTHFS, CILK1, SMOC1,
NELFA, CMSS1, HHAT, JAM3, MKS1, MMP9, MID1, TRAF3IP3, EVC2, SLC19A1, PTCH2, MAFB, PTPN11, DEPDC5, RYK, POMT2, MTHFR, CKAP4, PAX7, NSDHL, MSX2, FGD1, KLHL7, TCTN2, FGF1,
FGF8, CPLANE1, VAX1, WNT3, NECTIN1, NIPBL, AMER1, GRIP1, FGFR3, NRG1, FRAS1, CYP26C1, SHH, PROKR2, ADTRP, RPS19, RBP4, LINC01091, BARX1, LARGE1, IRF6, DHODH, UBL7, DYNC2I1, ESCO2,
BHMT2, ABCA4, MYH14, STK3, RPGRIP1L, TBX22, MASP1, NBN, MKNK2, TGDS, RPS26, BMP4, JUP, COLEC11, VPS13B, LETM1, GABRB3, PDGFC, TXNL4A, NAA10, LINC02898, MEIS2, UVRAG, FGFR1, CPLX1,
FOXE1, EVC, PTCH1, MTR, SFI1, ARHGAP31, GNB1L, FKTN, FGF3, SPECC1L, GSTT1, SEMA4D, GSTM1, FGF2, F13A1, BCOR, POMT1, EPG5, TCN2, ZSWIM6, THADA, EFNB1, SEMA3E, MED12, COLEC10,
FREM2, GJA1, CLK3, FAABTP, GOSR2, GAD1, CDH1, VIRMA, KANSL1, FGF9, FGF7, SUMO1, FKRP, FILIP1L, XCE, MYC, FGF18, NOS3, PORCN, WDR35, CTBP1, RIPK4, SHTN1, NHLH1, MSX1,
NTN1, TMCO4, PHGDH, FGF10, FLNB, CHD7, MEOX1, THAS, TGFA, ACTB, TYMS, PHF8, RPL5, NSD2, NAA25, SALL4, NAT2, FGFRL1
